# PPARG-related familial partial lipodystrophy

Organism: Homo sapiens
Source: GenCC gene-disease validity submissions

Genes (1):
- PPARG (peroxisome proliferator activated receptor gamma): definitive (autosomal dominant, Ambry Genetics); strong (autosomal dominant, Genomics England PanelApp); strong (autosomal dominant, Labcorp Genetics (formerly Invitae)) PMID:16412238 PMID:16965332; supportive (autosomal dominant, Orphanet) PMID:11788685 PMID:12453919; 2 more

Identifier: MONDO:0011448
